Organism: Homo sapiens
Source: Alliance of Genome Resources disease annotations
Evidence codes: IAGP association of genotype and phenotype

Associated genes (1):
- IGLL1 (immunoglobulin lambda like polypeptide 1): implicated, IAGP

Disease: agammaglobulinemia 2
An agammaglobulinemia that has material basis in homozygous or compound heterozygous mutation in the immunoglobulin lambda-like-1 gene (IGLL1) on chromosome 22q11.
Identifier: DOID:0081135
Synonyms: Agammaglobulinemia 2, Autosomal Recessive; AGAMMAGLOBULINEMIA, AUTOSOMAL RECESSIVE, DUE TO IGLL1 DEFECT; AGM2
Parent terms: is a autosomal recessive disease; is a agammaglobulinemia
